# lung

Organism: Homo sapiens
Source: Harmonizome dataset TISSUES Experimental Tissue Protein Expression Evidence Scores
Set type: tissue
Association: protein-tissue associations by integrating evidence from experimental studies
Measurement: association by data aggregation

One of the usually paired compound saccular thoracic organs that constitute the basic respiratory organ of air-breathing vertebrates. (BRENDA Tissue and Enzyme Source Ontology, BTO_0000763)

Genes (2819):
DDI1, SPTA1, PC, TRAPPC9, PCDH18, NRIP1, HSPG2, CEBPB, ZC3H4, EVC, ADAM28, NLRP12, CHD1, CHD2, NHERF4, DYNC1H1, CELF6, VWA5B1, SLC6A3, CD9, GOLGA4, USH1C, COL6A3, DOK7, KHDC4,
AHNAK2, CALM2, CALM3, CALM1, TAGLN, SEC61A1, BTG1, PSMB4, FOXN3, RPL12, MTCH1, ENO1, GHITM, RPL18A, SAMD4B, TIMP1, C4B, XRCC6, FTL, HLA-B, HLA-A, ACTN1, EZR, GDI1, SERF2,
USP9X, TUBA1C, TUBA1B, TUBA1A, ALDH3A1, EEF1A1, CALR, CALU, NFYC, CCNI2, DCN, TLE5, RFPL4A, IFI30, YBX1, UBA52, HNRNPA1, HSPD1, TPI1, CTSB, CTSC, CTSD, UBA1, GLUL, ACOT13,
NACA, USP11, RPL7A, LINC00488, SIGLEC14, CNBP, YWHAB, YWHAE, RPSA2, PPIA, RAN, HLA-DQA1, UBE2R2, COL1A2, COL6A1, COL6A2, TAS2R20, SOD2, SOD1, FOXRED2, RPS24, RPS25, RPS20, TMBIM6, EMP2,
TMSB4X, KRTCAP2, PEBP1, SSR2, PGK1, CKAP2, OS9, HNRNPU, HNRNPK, HNRNPC, HNRNPF, CD55, CD59, OAZ1, EEF1G, EEF1D, RPL8, RPL9, RPL6, RPL4, RPL5, RPL3, SCD, RPL7, IGHG1,
ITM2B, PTGES3, NUP210, NOP53, HSPA1A, LAPTM4A, RACK1, FTH1, KLHL9, TNXB, TNXA, FLNA, PRKCSH, PSMD2, YEATS2, TUBB, PI4KAP2, CTNNA1, PTTG1IP, B2M, PSAP, APP, IGFBP4, IGFBP5, TXNIP,
CLIC1, BRD2, SRRM2, H3-3B, H3-3A, LDLR, CCDC157, ATP5F1A, LMNA, KRT7, SPTBN1, APOE, LGALS3BP, ACADVL, CAV1, SKAP2, ATP5F1B, KRT19, KRT18, IGHV1-69, HSPB1, PEDS1, HDLBP, TMEM59, TMSB10,
QSOX1, TRIM28, MYL12A, NAP1L1, DDX5, HLA-C, HLA-E, DDX39B, ACTB, NOP56, MMP2, MMP1, SHMT2, WARS1, LTAP1, NPAS2, UBB, UBC, DAZAP2, PKM, NONO, EIF3C, EIF3D, CD81, BRI3,
PPL, TICAM2, ARL6IP5, FAM182B, TKT, LY6G5B, BTF3, EIF3CL, HMGB1, TGM2, EIF3K, EIF3L, DNAJB1, ANXA1, ANXA2, PFN1, GNB1, GNB2, UCHL1, FLNB, FLNC, RAB7A, DEPP1, HNRNPH1, ASCL1,
LAS1L, ICAM1, EEF1B2, SPARC, CIRBP, TAF5L, PRDX6, PRDX1, ALDH1A1, CEBPD, RHOA, ENG, SET, DZIP3, IGHA1, TLN1, RPL37, RPL31, ZNF765, P4HB, IGLC1, MYL6, SURF4, ATP2A2, GRN,
ATP1A1, DPYSL3, HLA-DPA1, RAC1, VCP, LGALS3, LGALS1, JCHAIN, CHD9, CAP1, HSP90B1, HLA-DRB1, FN1, GNAS, SLC44A2, C1S, HBB, CDKN1A, EIF1, LUM, RPS3A, YY1, MAGED1, PDE4DIP, HMGN2,
EFTUD2, CD63, PKN1, GANAB, RAB2A, CD74, NQO1, TPM3, TPM2, CCT6A, GAPDH, SLC3A2, EIF4G2, EIF4G1, CD151, TACC2, RPL38, ATF4, GPI, RPL23A, BSG, FCGRT, SFTPB, SFTPC, TSC22D1,
CXCL5, EIF6, RBM6, RBM4, RBMX, TGFBI, FLII, LITAF, CCT8, CCT3, CCT7, CCT4, CCT5, RPL27A, PGAM1, AKR1C1, HMGA1, EIF5A, RPL13A, FDPS, MACF1, RPLP2, RPLP1, RPLP0, SQSTM1,
IFT25, MDH2, CAPNS1, TM4SF1, SLC25A3, RTN4, HUWE1, EHD1, ARPC1A, AKR1C3, MOV10, CELF1, DDB1, EPAS1, H1-10, CLU, ACTG1, ZNF207, QARS, MRPL41, NPM1, SERP1, IMPDH2, RPL41, PDE6B,
RBM12, ALB, BCAR1, RAD23B, ELF3, LDHA, LDHB, CFL1, SERPINH1, TUFM, PSMA6, NDRG1, SRSF3, SRSF2, ARHGDIA, SNRPN, SNRPB, EEF2, NAMPT, CAPN10, RPS11, RPS10, RPS17, RPS16, RPS14,
RPS19, RPS18, EIF4A1, EIF4A2, LTBP1, VIM, AP2M1, LRP10, COL1A1, ARF1, ARF4, CD44, SMARCA4, SMARCA5, HSP90AB1, PA2G4, SUMO2, HLA-DRA, MIR1244-1, RPL14, RPL15, RPL17, RPL10, RPL11, RPL13,
RPL18, RPL19, MORF4L2, CFC1B, SAT1, GDF15, PPP2R1A, PGD, MIF, HDGFL3, A2M, FAU, HNRNPA2B1, C1QL3, L1TD1, TAGLN2, PABPC1, C3, SRP9, DDX17, TXNRD1, NDUFV1, LAMA1, LAMA3, LAMA5,
SERPING1, SERPINA1, CYC1, THBS1, HSP90AA1, HSPA8, HNRNPDL, DMAC2, RPS4X, SLC25A6, SLC25A5, RPS7, RPS6, RPS5, RPS3, RPS2, RPS9, RPS8, RPSA, RPL29, RPL28, RPL27, RPL26, RPL21, RPL23,
RPL22, COL3A1, GOT2, TMEM106C, ACTA2, PEA15, MGAT4B, TPT1, MYH9, APLP2, CD300LF, CAPN2, PRRC2C, TBC1D3P2, HBG2, GPX3, GPX4, GRAMD1A, LRRC75A, EIF4H, EIF4B, SND1, RPL10A, USP1, BGN,
ALDOA, SFTPA2, SFTPA1, ATRN, CAVIN1, FBL, ITGA3, ITGA5, ITGAM, CRTAP, ERGIC3, ERGIC1, HLA-DQB1, MYDGF, JPT1, DDIT4, ATP5F1C, NPC2, PSMB7, PSMB6, PSMB5, PSMB1, SELENOF, PHAX, SLC17A5,
MCL1, ODC1, FKBP1A, MAP1S, ILF3, ILF2, PPT1, SAFB, CDC37, LAMB2, MGP, NUCKS1, XRCC5, SERPINB1, SERPINB6, KLHDC3, BEX3, ACTN4, GDI2, HGSNAT, TRMT112, TSPAN13, PDXK, SNRPD2, LGMN,
ADIPOR1, MARK3, SLC25A37, SLC25A39, STOM, ANAPC5, PSMD13, RTF2, DHX29, PDHA1, CALCOCO1, LSM4, SMARCC2, YBX3, STIP1, NCOA1, NCOA4, HNRNPA3, HNRNPA0, TYMP, CTSH, CTSL, CTSA, LYZ, IP6K2,
SYNGR2, CHCHD2, NUDC, DYNLT1, STRAP, YWHAQ, AGER, PLD3, PPIF, PPIB, SRSF11, RWDD2B, DCTN2, DCTN1, RPS4Y1, ITGB1, ITGB5, FGG, SNRNP200, GADD45B, HERC2, YY1AP1, MAPT, HK1, XBP1,
TRAPPC5, RELA, HDGF, COPS6, COPS5, FDFT1, IGF2, DYNLL1, GPS1, GLO1, EGR1, SNORD1C, WBP2, MORF4, RTRAF, DDX24, HSPBP1, DST, CAPZA2, TRPC4AP, RGCC, RPL37A, AP2B1, PVR, CHERP,
MYADM, FOS, KRT6A, COMT, EFHD2, LTA4H, AKR1B1, VWA1, SERPINA3, EVPLL, RAB5C, NUPR1, RPS23, RPS21, TMBIM1, NOSIP, EMP1, UBE2G2, WDR6, WDR1, NREP, ATP6V1E1, PRMT2, PFKP, PFKM,
PFKL, SSR4, OXA1L, CREG1, TMEM50A, TMED4, TMED2, TMED9, FASN, HNRNPD, TADA3, GTF3C5, CD99L2, GARS1, TCIRG1, EWSR1, SH3BGRL, SERINC1, SERINC3, OTUB1, DCAF7, OAZ2, FBP1, FEN1, ACO2,
TMEM69, WDR45, C5orf24, PRKDC, MKRN1, MCAM, KLF6, KLF2, VPS29, PHGDH, EPRS1, ECH1, DHX15, HSPA1B, DKC1, CTAGE4, LAPTM4B, MAT2A, AQP3, FHL1, PIH1D1, S100A11, S100A10, S100A16, EHF,
PSMD8, PSMD4, PSMD1, PSMD3, SPIRE1, DKK3, HDAC1, UBE2L3, PLAU, PLAT, DHX9, LRPAP1, SMAD3, IGFBP3, ASAP1, ASAP2, DYNC1LI2, AKR1B10, OGDH, CSNK1A1, RAP1B, CTNNBIP1, MARCKS, STAT6, KRT5,
KRT8, REC8, CHMP2B, PHC2, H2AZ2, MACROH2A1, H2AZ1, UBE2D3, HP, ECE1, SARNP, LMNB2, ATP5PO, NHERF1, KRT17, ACAA2, CMTM1, FUS, ELN, HSF1, SCGB1A1, KARS1, SNN, MGST3, MGST1,
LSS, VAPA, BPIFA1, ACTR1A, PRPF6, GNPAT, PPDPF, BAG6, MYL12B, CANX, FAM120A, PTPA, AK2, TBCB, EXOSC3, SKP1, LRRFIP1, USP22, ERP29, AHCY, TIMP3, TIMP2, IPO5, RAB8A, PAQR3,
CMPK1, PLOD1, DLG5, FUT8, SF1, DDX39A, SFN, ETS2, MGAT1, IRF2BP2, UBAP2L, JUN, CTNND1, MAN2B1, FSTL1, AQP1, APOL3, APOL1, LCP1, URGCP, OGA, ITPK1, MXD4, ATP6V0B, ATP6V0C,
LAMP3, LAMP2, LAMP1, ASAH1, PARP1, EIF3G, CD83, PTBP1, ARL6IP1, LONP1, HLA-DMA, NDFIP1, CIB1, UQCRH, GPNMB, PSMA2, PSMA7, UBR4, CCNY, CCNI, CDC25B, CLPTM1L, GSTP1, SDHA, IFNE,
CAPZB, AHSA1, GSTO1, EIF3H, EIF3I, EIF3M, EIF3A, EIF3B, EIF3E, EIF3F, DNAJB6, GRSF1, NENF, SAE1, CAST, TMSB15A, ANXA5, M6PR, PYGB, RPL35A, BCAP31, VPS35, PXN, THY1, TARDBP,
GPRC5A, HYOU1, GATC, CALD1, PXDN, NPEPPS, EFEMP1, HNRNPUL1, UROD, KLHL21, EI24, LPL, LOXL2, SELENBP1, NSFL1C, COPB1, SNX17, CTDSP2, MAP4K4, SPINT2, HAX1, PLS3, TCF4, PRDX3, PRDX2,
CSTB, RHOC, RHOB, HIGD1A, SPDEF, ELL3, EIF2S2, TWIST1, MICB, CYP4B1, TMED10, SETD2, SETD5, PRSS23, WAC, PITRM1, RNASE1, RNASE9, TOMM20, TOMM22, SDC1, SNRNP70, NUMA1, IDH3B, DDX54,
CNDP2, GADD45GIP1, RHEB, FLOT1, BOLA2, NDUFB8, PHB1, KANSL3, GABARAP, EVPL, CIZ1, TPP1, MYL9, MYLK, GORASP2, MAP2K2, LUZP6, ASS1, RNF114, MLF2, CFLAR, RSPH1, VCL, DNAJA1, RNF130,
MRC1, MYO1C, TRNT1, TAX1BP1, ZFAND5, CHD3, CHD4, TTC3, CAPG, CYRIB, ZFP36L1, ZFP36L2, DBNL, ACAT2, DDX23, STOML2, DAXX, ACTR3, NAPA, LARP1, LARP7, TMEM123, S100A6, S100A2, COPZ1,
RUVBL1, RUVBL2, ENSA, CCDC39, COPG1, MAGED2, IVD, AURKAIP1, PFDN1, PFDN5, MTHFR, DDOST, HMGN1, PLP2, MDM2, CSNK1D, CSNK1E, G6PD, EVL, WSB1, WSB2, SPP1, SHISA5, ALCAM, TPM1,
YKT6, PERP, FSCN1, RDH11, HPGD, ADRM1, RPL34, RPL35, RPL32, RPL30, SDF4, SARS1, HERPUD1, TRA2B, CD2BP2, CXCL8, UBE2H, EIF5, SDCBP, MARCKSL1, UNC45A, EBNA1BP2, SLC39A1, RBM5, RBM3,
HEXA, HEXB, VAMP3, CORO1C, YWHAZ, TNFSF13, CCT2, TNIP1, ATP1B3, ATP1B1, SELENOW, MED15, ADH1B, MLEC, HLA-DPB1, CNN2, EIF5B, TUBB6, RAF1, APEX1, TFPI2, TNC, STAU1, MSN, DRAP1,
PNISR, AP3D1, CDC42, NUDT3, NUDT5, EPHX1, KTN1, SLC16A3, PQBP1, HIF1A, CCN2, HADHB, HADHA, AP1M1, MT-ATP8, PSMC1, PSMC2, PSMC3, PSMC5, EDEM2, SAP30L, PHB2, MCM7, WTAP, LASP1,
ZNF816, SCARB2, NIBAN2, MFF, LAMC1, MDH1, AKT1, SRP14, CNTNAP3, IRAK1, SERPINE1, SERPINE2, PDLIM1, C11orf58, KPNB1, RTN3, ZNF467, RAB1A, TMEM245, TMEM243, UGP2, EHD2, SYDE2, PDIA6, PDIA4,
PDIA3, CD164, C1orf116, DNASE1L3, TRIM16, DDX41, AKR1C2, EPS8L2, CROCC, SCGB3A2, TXNDC5, PRMT1, PLIN2, RHOF, RAB5IF, SLC46A3, INPPL1, LMAN2, ACTG2, PRPF31, SNORA29, RPS15A, IFITM3, ATP11A, ARFGAP2,
AKAP13, JAG1, JTB, SUPT6H, RNF213, ENAH, SEPTIN9, SEPTIN7, SEPTIN2, YARS1, SARAF, KDELR1, PLEK, NAPSA, WIPI2, CSRP1, NFE2L2, NFE2L1, CD99, SOX4, GOLGA2, TRAP1, RAD23A, RNF10, EOLA2,
COL4A2, COL4A1, COX4I1, ATP6V0E1, SIX1, UQCRC2, UQCRC1, KHDRBS1, SRSF7, SF3B3, EIF2AK1, PLAUR, PIGR, PIGT, PUF60, PTOV1, TALDO1, DNAJC8, DNAJC3, SORT1, NUCLEOLIN, GUK1, NCSTN, ARHGDIB, CES1,
UCP2, HBA2, SHC1, RPL36A, SZRD1, PPP1R15A, CLTA, CLTC, PCOLCE, CPNE1, PYCR1, IFITM2, RTCB, ATP6AP1, RBBP7, COX7C, MPRIP, LRFN4, GNAI2, GNAI3, RPS13, RPS15, PTPRF, PTPRA, DYNC2I2,
EIF4A3, LTBP4, RAB11B, CLDN4, MRFAP1, IRF7, SNX20, DHCR24, PARK7, GUSB, TNFRSF1A, TAF6L, DAP, BBS1, PIK3CA, MEG3, MAZ, CSDE1, ARF3, TBL1X, ARGLU1, GAS6, CKB, ANXA11, MRPL9,
APMAP, PTP4A1, PTP4A2, GRB2, POLR2E, POLR2A, ANKHD1, WASHC1, SUMO1, TMCO1, SGK1, GLA, VAT1, CYB561, CDK4, PRKCA, RER1, TBL1XR1, IL6, NSF, CENPB, UBXN1, MYH11, ADAR, RANBP9,
TMEM9, CAPRIN1, MC1R, RSRP1, PCBP2, PCBP1, CREB3L1, MARS1, SPARCL1, MYOF, STK25, TUBB2B, TCF25, ATP5PB, GABARAPL1, PRR4, PSME2, PSME3, PSME1, GRHPR, CLSTN1, GSN, XRN2, CTNNBL1, POLD2,
DLC1, ID4, ID1, SERBP1, PPM1G, CS, NFKBIA, PPP1CB, PPP1CA, ZYX, NUCB1, SRPRA, PPP2CA, NGRN, ARPC3, ARPC2, ARPC5, STARD7, HSBP1, MGLL, COPA, COPE, SFPQ, NPIPB3, CYCS,
GPX1, OSTC, CCND1, RPS27A, C1QC, METTL26, C1QA, LY6E, OCLN, DSTN, RAB34, PDCD6IP, HSPA5, HSPA9, DAP3, SHROOM3, RPN1, RPN2, VDAC2, VDAC1, RPL24, NEURL1, SLC1A5, SLC2A3, SF3B2,
MCRIP2, ADD3, SRGN, STX17, IK, STMN1, DUSP6, DUSP1, DUSP3, SUMO3, BZW1, BZW2, UBE4B, CAPN1, PRRC2A, FKBP8, GM2A, SNU13, SPTAN1, YPEL5, BLCAP, GBP1, OTOG, APH1A, STAT3,
SNHG32, TCOF1, IGF2R, CKS1B, CFB, VMP1, SPG21, DLGAP4, MSMB, CHMP3, RPL36AL, CHMP5, MPDU1, LPCAT3, LPCAT1, PDK2, PECR, GOLGA8A, RAB3GAP2, DAG1, FCER1G, BTG2, GGA2, PSMB8, PSMB3,
PSMB2, SH3KBP1, VPS13C, TMEM165, EVI2B, TAP1, MACROD1, TIAL1, ANKFY1, UBE2J1, FKBP10, SFTA3, BCLAF1, RPL17P9, MAP1B, EPB41L1, GSDME, WNT2, PCNA, ZBTB7C, PCNP, ADAM15, HAGH, G3BP1, PCSK7,
PLTP, VPS28, DYNC1I2, TMC5, LAMB1, LAMB3, ADSL, RSRC2, CDC42EP3, ABI1, TESC, ELAC2, OPTN, BACC1, CYFIP1, SERPINB2, SERPINB5, KLHDC2, HLA-F, RIPK3, MMS19, ZNF410, RASA3, ABLIM1, RAB6A,
RAB6B, SYNCRIP, RTN1, CLUL1, MEAF6, AZIN1, NOTCH2, ZNF655, N4BP2L1, ADIPOR2, TPD52L2, WDR13, WDR18, PLOD3, POMT1, NPLOC4, SSRP1, GPC3, MYO19, PSMD11, PSMD12, EXOSC10, EEF1A2, ZFHX3, TRIM8,
NUP62, PAM, ARCN1, SEL1L3, CALCOCO2, RGS5, MRPS7, MRPS6, MRPS2, CD24, FAT1, DDA1, MARCHF10, H1-3, CAB39, CKMT1B, BCL2L13, COX7A2L, SMARCC1, BLOC1S1, SLC38A2, CDIPT, ERH, IDI1, POTEM,
NID1, HNRNPAB, MTX1, CTSK, CTSZ, CTSS, UBA2, PWP2, PWP1, PHF23, NFKBIZ, BLTP2, CACTIN-AS1, USP10, USP14, SUPT5H, FXR1, RHBDD2, TSPYL2, VWF, NRP1, NRP2, UBL4A, KIFC3, BASP1,
YWHAH, LRRC1, SCNN1A, RUSC1, PPIG, PPIE, TPPP3, TDP2, PIR, RBM25, RBM23, ARL3, RRM1, ZC3H12A, TF, ARL13A, DCTN4, PLCL2, TRAK2, TRAK1, ITGB2, USP36, EXT2, EXT1, MAP3K20,
RNASEH2A, RNASEH2C, HNRNPR, C1QBP, HNRNPL, GOLGB1, MKNK2, LRP6, LRP5, ANTXR1, MAP4, TBX2, SUPT4H1, MAPKAPK5, MAPKAPK2, PDHB, GATD3, AARS1, PEF1, TRAPPC4, GDAP2, TUG1, UBTF, RSF1, DIPK1B,
CYP27A1, DDRGK1, SSB, TTC17, ZFP90, PTDSS1, SFRP1, TP53I11, WBP1, PCM1, MRPL10, MRPL12, MRPL13, MRPL16, DNPEP, NSA2, P2RX5, RMDN3, ZCCHC17, FBH1, UBE2J2, MTUS1, MAPK1IP1L, THBD, PDAP1,
HOPX, CAPZA1, FADD, SRRT, SNW1, COL17A1, SH3GLB1, SH3GLB2, CHI3L2, TEKT2, SEC14L1, IL1B, MS4A7, RANGAP1, NUP153, NUP155, CARS2, ANP32B, ANP32CP, ANP32A, CCDC181, NEDD8, NEDD9, DAB2, COX6C,
BUB3, NASP, OGT, HCLS1, KRI1, AUP1, LIMCH1, RIC8A, C2CD4B, RPS26, RPS27, RPS28, RPS29, ATRX, CHMP1A, PREB, GLG1, PROCR, COX6A1, TRIM58, HSD17B4, ALDH3B1, PEBP4, HTATIP2, CBX3,
CBX1, SSR1, APOC1, HM13, BECN1, ARPC5L, CHURC1, TBC1D9B, MBP, CKAP4, CKAP5, BCL2L1, PCMT1, TMED3, HNRNPM, CD52, SLC11A1, SRA1, SPATA6, CTBP1, CTBP2, GTF3C1, GAR1, NAXD, CAMTA1,
NPTN, DCAF5, SCRN1, RBCK1, DELE1, URI1, ADAM9, ITM2C, ITM2A, OLFML3, SEBOX, MIEF1, CAMK2G, WDR46, JAK1, ACO1, KLF3, KLF9, PHF21A, MAP3K13, RARS1, PTGES2, EDF1, TPGS2, KIAA0319L,
CDHR3, HARS1, ZMIZ2, HBP1, LEPROT, DGCR2, RHOT2, UBE3A, MTFR1, TBC1D13, NR2C2AP, ESYT1, GPBP1, MTHFD2, PRSS8, FAM50A, C11orf96, POM121, SPOP, S100A13, S100A12, BSCL2, UBQLN2, UBQLN1, ZFPL1,
UBL5, UBL7, UBL3, ZNRF1, SAP30BP, COPS7B, COPS7A, HDAC3, HDAC2, SRCAP, TSKU, CTNNA2, CTNNA3, TOMM40, PIK3IP1, RSL1D1, GABRB3, NMT1, UBE2L6, PREX1, STT3A, RGS16, RGS12, ZC3H14, ZC3H18,
GRINA, RAB40C, NSL1, SMAD6, CNTF, PNP, PNN, SYPL1, IGFBP7, CLIC4, NSUN5, RRP7A, BRD8, BRD4, BRD7, BRD3, AKIRIN2, ANKLE2, SRRM1, OGFRL1, RSAD2, SPG7, SCAF11, GNA14, GNA12,
GNA11, MFGE8, H3-5, CUX1, TFG, LRRC41, FNDC4, FNDC5, ICMT, CITED2, ACOX1, BDH2, SPG11, NPPA, SAMHD1, CHMP2A, H2AX, GRK2, BAIAP2, FOXP1, POLDIP3, YTHDF2, GLB1, UBE2D2, MBOAT2,
MBOAT7, ZNFX1, MAGEF1, TRIP6, NEK9, G0S2, DHPS, CCDC3, LAGE3, LETMD1, CAV2, PITPNA, IL13RA1, MRPS26, MRPS22, SIGMAR1, HS3ST1, ZNHIT3, DES, DEK, MANEA, GBA2, ESAM, ATP5PD, ME2,
ATP5F1E, MPZL2, MPZL1, CLPP, NHERF2, SLC40A1, CPM, CPE, KRT15, KRT14, NBPF1, TMEM259, TM9SF3, TM9SF2, SPATS2L, ACAA1, ARIH2, ARIH1, CMTM2, CMTM6, NDUFA13, GNG5, SMARCE1, CLK1, SPATA33,
SNHG12, CYBB, KPNA6, KPNA2, B4GALT1, B4GALT3, FCN3, FAM174B, PBXIP1, NAV2, HCAR2, FOSB, PSMA3, PDCD4, PDCD2, PRNP, ACLY, SNRPB2, PISD, VAPB, EIF4E2, PRPF8, PIP4K2B, AGRN, RUFY3,
TRIM25, BAG1, ATXN10, NAP1L4, ABHD2, TWF2, SSU72, LPXN, PSPC1, PTGDS, TBC1D25, ARPC4, AK1, TBCD, TBCC, TBCA, ZXDC, EXOSC8, EXOSC2, PSMB10, PAOX, NOC2L, IFI16, LIMS1, SEC11A,
ARHGEF2, ADAMTS8, ADIRF, MAEA, FAM53B, SLC7A5, IPO9, NRBP1, SCPEP1, GABPB1, FADS1, FADS2, SIL1, RAD21, ARMH4, SMG5, PELO, FUT6, ATP5MF, PAFAH1B1, CBFA2T2, USP39, SUPT7L, JUP, DPY19L2P2,
ZBTB1, AKR1A1, RNF220, NBR1, FGF14, TMX4, TMX2, PUM1, ERAL1, H3-4, CEP170, COL5A2, COL5A1, DUT, ALDH2, UQCR11, RPRD1A, CIAO1, GALNT10, LIMK2, PTBP3, REEP5, ARL6IP4, SEC31A, RCC2,
SPTLC2, SOBP, NDUFAF3, OR2H1, PRKAR1A, SAR1A, NIPSNAP1, MFN2, CFAP298, ATP6V0D1, PTPN9, PTPN6, NNMT, ARRB2, ARRB1, AKAP8L, PSMA1, PSMA4, PSMA5, SYNRG, SLC34A2, CCNC, NCKAP1, SDHC, SDHB,
SDHD, TOMM7, HMGB2, RALY, CHCHD2P9, DIDO1, ATP6V1C2, COL12A1, RBM8A, ANXA3, ANXA4, ANXA7, ANXA6, MEST, PMS2, NXF1, FAF1, PGM1, PPP1R12A, MAP3K21, NEDD4L, NTNG1, MMP14, BANF1, IL32,
DDX56, FAAP100, GTF2A2, RARRES2, PRELID1, PPP6R2, HNRNPH3, HNRNPUL2, PAIP2, TXN, PAPSS2, SLC35E2A, KLHL22, PGAP6, LMCD1, PRCC, NUDT21, ACAP2, LPP, DDAH2, GALNT2, ZFP36, LOXL4, RANBP10, COPB2,
CTDSP1, CTDSPL, TMEM87A, MICU1, EIF4EBP2, NUMB, PSAT1, MMADHC, IRX2, XPO1, XPO6, GIT1, BMERB1, MSL1, NOLC1, DBI, MED1, TCF3, PPP5C, RUSF1, PRDX5, PRDX4, AP3S2, IFI27, CD36,
ORMDL1, SEC16A, ACAD9, DEF8, SORD, CSNK2B, SMARCB1, CALHM6, FXYD6, FXYD3, MAFK, MAFF, RBP1, MAF1, RCN1, SELENOH, TRAF7, ESD, METTL17, TMEM184B, PABPN1, POLR1D, DUS1L, NR2F6, NR2F2,
HSPE1, CTTN, EIF2S1, DHRS7, DHRS4, DHRS3, CACUL1, DHRSX, TPR, ECHS1, PPP4R1, LTBR, KMT5A, KRTAP12-4, RBFOX2, FARSA, IL23A, C1orf35, TMEM167B, CCDC80, TOP2B, SDC4, TXNDC12, EMC8, FLOT2,
EMC1, COTL1, CENPO, DHX38, TRIB1, TRIB3, DHX30, RPP25, HACD3, NR4A1, NDUFB9, NDUFB5, ANKRD45, RBM39, RBM38, ANG, TIE1, UPP1, CYBRD1, STEAP2, P4HTM, C12orf43, CFAP57, MANF, HIC1,
HARBI1, ZNF266, DERL1, DERL2, RNF31, MPP1, YME1L1, GORASP1, PLXNA1, ASNS, MAP2K3, ATP5MC3, ATP5MC2, PSMF1, CSNK2A1, KDM5A, KDM5B, CIMIP6, GYS1, TCEAL3, TCEAL4, SPN, UGCG, ZC3H15, ATG4B,
HMG20B, DPYSL2, TMC1, LARP4B, PBX1, TUBG1, TUBG2, UTRN, MRPL28, GID8, MYO1H, LGALS8, ATG101, ZFAND6, EIF1AX, CHD8, TTC1, MCPH1, ADH5, CORO7, REPIN1, IL6ST, SBF1, PPP1R7, PPP1R2,
CDK16, HLA-DRB5, MRPS34, AAMP, U2SURP, PTK2, RAB3IP, NT5E, PTCD3, AGFG1, GET3, UBE2I, GPAA1, UBE2B, C1R, GPR107, PRPF40A, ACTR2, IDUA, GDE1, CDKN1C, S100A9, S100A8, S100A4, SINHCAF,
GNG10, GNG12, SEC24A, NUDCD3, TIMMDC1, STX3, STX4, KIF23, TFRC, INSIG1, NECAP2, GTPBP6, PLK1, PLK2, STC2, NDUFV2, SGTA, NRDC, HMGN3, MX1, CRIP1, CRIP2, CPSF7, CPSF1, TCIM,
NISCH, WWTR1, CD68, SRP68, EHBP1L1, C1QB, SMIM7, SERPINF1, VPS26B, SREBF2, MTA1, PARP10, RGPD4, SPNS1, ARRDC3, FAM120AOS, TRAF3IP2, TNS1, LHFPL7, TMEM214, TMEM218, TPM4, FBXW5, TGFBR2, PNRC1,
TMEM70, ZNF618, CAMK1D, SMCR8, MFSD6, ZNF518B, TACC1, RPL39, RPL36, ATF6, ATF3, PLPP3, SDF2, SAMM50, BHLHE40, GFPT1, SLC2A11, WRNIP1, TRA2A, SFTPD, TSC22D3, CYP1B1, RGL2, PMF1, PPP1R8,
TRPV2, IARS1, FGFR1, CXCL2, AP2S1, UBE2N, UBE2A, UBE2Z, COXFA4, NDUFA2, NDUFA9, ANKRD17, ANKRD10, SUSD2, MYD88, H2BC5, TNFAIP1, TNFAIP3, TNFAIP2, SLC39A8, SCAF8, CAT, ARSA, UFC1, FBLN1,
FBLN5, ALYREF, TRAM1, MTERF4, VAMP8, HSPH1, SEC13, GIMAP4, FBXO7, CCDC85B, CORO1B, WASF2, RALGAPA2, NPRL3, PLXNB2, SIRT2, NAGK, WLS, MFAP4, TNFSF10, ASPH, CTNNB1, WNK1, MAN1B1, LBH,
IMP3, SNX3, SNX2, SNX5, FABP5, SEC61B, CNN3, SH3BGRL3, EFNA1, KMT2A, ESRRA, LRPPRC, NNT, HEXIM1, CRLS1, HP1BP3, ZNF44, DNALI1, NUDT2, ARHGAP35, TTN, ABCF1, PEX19, CALN1, FASTKD4,
CRMP1, MUC5B, NCOR2, NCOR1, RAP2A, NUP210L, LRRC59, CCDC146, LMO4, LMO7, PSMC4, MARCHF6, MARCHF8, TMEM100, LUC7L3, LUC7L2, MATR3, ATG13, MCM2, RNF167, MRPL55, PPP1R11, ATXN2, STRIP2, RNPS1,
CCNB1, VPS11, TPD52, LIMA1, GBF1, PDRG1, EMC10, CASP4, AKT2, HYAL2, NCF2, DPEP1, MAP7D1, G3BP2, SMARCD2, PDLIM5, QKI, RYBP, IER3, PKP1, BUD23, WFS1, RAMAC, RAB18, RAB10,
RAB13, RAB14, RAB1B, SUZ12, TMEM248, FOXA2, URM1, SON, GAA, ZNF664, NECTIN2, GLUD1, PDIA2, CD163, MUC1, THAP4, KATNB1, SCGB3A1, PRMT5, CX3CL1, RBPJ, CREBL2, PLIN3, SMAP1, THAP11,
MLXIP, ADO, JUNB, JUND, H2AC12, CD276, CELF4, CD14, GNL3, GNL2, MTDH, CHAMP1, COQ8A, IDH2, IDH1, SIK3, CUTA, ADGRE5, ROBO1, RNH1, HTT, SQOR, PAICS, ADAMTS1, CDH1,
TERF2IP, ZNF503, KEAP1, POLA2, ZBTB4, CUL4A, IMMT, SLC6A8, MAPRE1, NR1H2, RNF216, MED24, RAE1, KDELR2, ST14, ST13, PLEC, AGTRAP, ATP6V1F, RBM10, RBM17, MVP, CYB5R3, CYB5R1, RBBP6,
SRMS, CD93, SOX1, TGOLN2, CD4, NUSAP1, GOLGA7, PTMS, CRYAB, DNM1L, FOLR1, AIP, RNF13, LAPTM5, GJA1, GJA5, EIF2B5, TMEM14C, TMEM14B, FAM32A, ZMAT2, TARS1, NDRG2, SRSF5, SRSF4,
SRSF6, SRSF1, SRSF8, TIMM17B, TIMM17A, PIGX, SAP18, NHP2, TMA7, AKAP1, PALM2AKAP2, EIF2A, CETN2, DNAJC4, DNAJC5, CDK5RAP2, CDK5RAP1, PMPCB, ATP5MG, CARS1, TAOK1, ZNF91, SMPDL3A, AHNAK, MED13L,
BCAP29, VPS4A, BLMH, SPDYE3, NDUFS2, NDUFS3, NDUFS5, MICAL3, SNRPC, ZDHHC18, DDX47, PTEN, ELAVL1, NFIL3, CYBC1, HINT1, LIPA, LIPG, ARFGAP1, U2AF1, MTHFD1, LINC01560, TRIO, RAB4B, ATP6AP2,
ACOT2, RBBP4, NARS1, NARF, GSPT1, TENT4A, PPP2R5D, PPP2R5C, THUMPD1, CHORDC1, AFDN, MLLT6, SAXO1, UBAP1, POMP, RPS12, TINF2, PTPRC, MAP1LC3B, TLE3, TLE1, TFPI, C5orf58, C5orf52, C1orf87,
LTBP2, MBD3, MLPH, SLC25A11, RAB11A, CLDN5, MAGEB5, IRF1, RDX, FOSL2, NDUFA10, BCL9L, CLEC3B, RHOBTB3, RHOBTB1, FNTA, CCNG1, LRP11, BICD2, PPP4C, PIK3CG, PIK3C3, MAX, ERI3, ARF5,
RAB11FIP1, CDC37L1, CD47, CD46, MFSD2A, MRPL3, CYB561A3, SLPI, GFUS, MAPKAP1, TMSB4XP8, CIAPIN1, IGLJ3, VBP1, TMEM230, PEPD, RNF40, ACP2, NT5C3A, MTMR3, TACSTD2, FARP1, SCYL1, CCZ1, CDK9,
RERE, GPATCH4, SYK, ILK, SNRK, OXR1, GSE1, CENPP, PLEKHA7, TFE3, UBXN6, ECI1, ERRFI1, BAZ2A, MYH15, PGC, IVNS1ABP, SF3A1, SF3A3, FAM223B, RNPEP, RANBP1, RANBP3, TSPO, PODXL,
CREBZF, PLCB4, C12orf57, NAV1, COG3, CHTOP, COG4, TRMT1, DESI2, SART3, IWS1, PRR13, TRIR, RNF26, LSP1, CNOT1, SLC12A3, SLC11A2, STK24, TUBB2A, NELFCD, LENG8, DVL1, ZMYND8, CYP4V2,
GSS, PABPC3, PPME1, IDS, NFATC3, POLD1, ID2, ID3, GSTK1, RRBP1, SH2B1, CYB5A, CHLSN, MRPL37, MRPL38, PHLDB1, RSL24D1, BBX, ELOA, ELOC, POR, BCKDHA, RBM4B, RBM42, PPM1B,
ADI1, C2, C7, CP, PPP1CC, SOCS1, SOCS2, ITPR3, LAP3, CDC50A, SAMD12, IL7R, DDX11, TRIP10, FGFBP1, PACSIN2, ERLEC1, PNPLA6, PALLD, RBMS1, RBMS2, COX8A, FOXK2, RFXANK, TMEM114,
SLC35A4, SLC35A2, PMP22, TNPO1, METTL9, METTL3, POP4, LTF, GYG1, CDC42BPB, UBE2E3, MCM3, COASY, CDKL5, SRXN1, IQGAP1, PCMTD2, TUBA4A, FIBP, SIVA1, RNF187, CST3, ATP6V1G1, DDX3X, ANAPC16,
ANAPC11, MRPS35, MRPS31, RTL8C, ALDH9A1, CCND3, RPS27L, TAF15, FH, LAMA4, F3, F5, TRIOBP, DYNLRB1, CCN1, ARAF, TEX261, CSK, SH3BP5, SH3BP2, SRP72, MFSD1, ABHD14B, MAGI1, BST2,
ARLN, SCAMP2, TSPAN3, TSPAN6, TSPAN7, TSPAN4, THBS3, BUD31, GOLM1, SCP2, RAB31, ARMC5, LIFR, PPP2R2A, TMEM263, TMEM43, DENND11, SEPHS2, PRELID3B, SNAPIN, VASP, PAPOLA, KIF5B, KIF5C, IFNGR1,
IFNGR2, CMIP, VDAC3, TAPBP, MCM3AP, NEBL, TPP2, TRIM16L, COMMD7, ZMYM2, GTF2I, F11R, CCNL1, CCNL2, NOMO2, MTFP1, OR6F1, CEACAM6, SF3B5, SF3B4, SF3B1, MLX, ADD1, FMOD, FMO2,
KRT81, STX10, DPP7, GOT1, BCAM, ELOVL5, DUSP4, MTF1, PDS5B, KIR2DL2, SPCS2, LDB2, ATP5MC1, PLEKHA3, SEC62, SEC63, VGLL4, CADM1, PHF19, NADK, STUB1, CLDN12, CLDN18, C1GALT1, FKBP4,
FKBP5, FKBP9, TYROBP, GPX2, PARVA, TUBGCP2, YIPF3, EIF4E, PI4KB, USP7, COA8, STAT2, SUCLG1, HBG1, BET1L, NFIB, VCAN, SELENOT, NFIC, FKBP1C, PPA1, MAP7, UGDH, KIAA0753, S100A14,
CSTA, NAE1, ANXA8L1, TXNDC17, S100A5, MYL6B, EML6, NME2, LAMC2, PGAM4, GCDH, COX7A2, SNX22, POLR2L, RPS26P6, PRG1, MYO5B, RBKS, ENKUR
